Gene list: decreased thyroid-stimulating hormone level
Species: Mus musculus (genes given as human orthologs)
Database: Harmonizome dataset MPO Gene-Phenotype Associations
Description: reduced amount of the hormone that stimulates the growth and function of the thyroid gland (Mammalian Phenotype Ontology, MP_0005134)
Link: http://www.informatics.jax.org/searches/Phat.cgi?id=MP:0005134
Set type: phenotype
Association: gene-phenotype associations from phenotyping studies of knockout mice
Measurement: association by various assays depending on phenotype

Genes (11):
- DIO3 (iodothyronine deiodinase 3)
- CGA (glycoprotein hormones, alpha polypeptide)
- INSM1 (INSM transcriptional repressor 1)
- PROP1 (PROP paired-like homeobox 1)
- SOX2 (SRY-box transcription factor 2)
- VGF (VGF nerve growth factor inducible)
- SOX3 (SRY-box transcription factor 3)
- TRH (thyrotropin releasing hormone)
- LHX4 (LIM homeobox 4)
- MED1 (mediator complex subunit 1)
- LHX3 (LIM homeobox 3)
